Compound: ACETOCHLOR
Species: Homo sapiens
Database: DGIdb

Targets (5):
- ALDH1A1 (aldehyde dehydrogenase 1 family member A1): DTC
- AR (androgen receptor): DTC
- CYP3A4 (cytochrome P450 family 3 subfamily A member 4): DTC
- ESR1 (estrogen receptor 1): DTC
- NFE2L2 (NFE2 like bZIP transcription factor 2): DTC
